Organism: Homo sapiens
Source: Harmonizome dataset HMDB Metabolites of Enzymes
Set type: metabolite
Association: protein-metabolite associations by manual literature curation
Measurement: association by literature curation

Genes (34):
- DGAT1 (diacylglycerol O-acyltransferase 1)
- DGAT2 (diacylglycerol O-acyltransferase 2)
- PLB1 (phospholipase B1)
- MOGAT3 (monoacylglycerol O-acyltransferase 3)
- LIPC (lipase C, hepatic type)
- APOA1 (apolipoprotein A1)
- APOB (apolipoprotein B)
- APOC3 (apolipoprotein C3)
- LIPA (lipase A, lysosomal acid type)
- MOGAT2 (monoacylglycerol O-acyltransferase 2)
- CPT1A (carnitine palmitoyltransferase 1A)
- PNLIPRP2 (pancreatic lipase related protein 2 (gene/pseudogene))
- MOGAT1 (monoacylglycerol O-acyltransferase 1)
- CES1 (carboxylesterase 1)
- MTTP (microsomal triglyceride transfer protein)
- PNPLA3 (patatin like domain 3, 1-acylglycerol-3-phosphate O-acyltransferase)
- LIPG (lipase G, endothelial type)
- APOE (apolipoprotein E)
- SLC27A1 (solute carrier family 27 member 1)
- PNLIPRP1 (pancreatic lipase related protein 1)
- P4HB (prolyl 4-hydroxylase subunit beta)
- LIPF (lipase F, gastric type)
- CPT2 (carnitine palmitoyltransferase 2)
- APOA5 (apolipoprotein A5)
- LIPE (lipase E, hormone sensitive type)
- CEL (carboxyl ester lipase)
- CETP (cholesteryl ester transfer protein)
- CD36 (CD36 molecule (CD36 blood group))
- LPL (lipoprotein lipase)
- PNLIP (pancreatic lipase)
- PNPLA4 (patatin like domain 4, phospholipase and triacylglycerol lipase)
- CPT1B (carnitine palmitoyltransferase 1B)
- APOA4 (apolipoprotein A4)
- MGLL (monoglyceride lipase)

Gene set: TG(18:3(6Z,9Z,12Z)/22:6(4Z,7Z,10Z,13Z,16Z,19Z)/20:3n6)
Link: http://www.hmdb.ca/metabolites/HMDB53239
